Organism: Homo sapiens
Source: Enrichr library BioPlex 2017
Set type: proteins that physically interact with the named protein or belong to its complex
Resource: http://bioplex.hms.harvard.edu/

Genes (35):
- PALS2 (protein associated with LIN7 2, MAGUK p55 family member)
- TPRA1 (transmembrane protein adipocyte associated 1)
- KBTBD7 (kelch repeat and BTB domain containing 7)
- EPB41L2 (erythrocyte membrane protein band 4.1 like 2)
- SMPDL3B (sphingomyelin phosphodiesterase acid like 3B)
- GPRIN1 (G protein regulated inducer of neurite outgrowth 1)
- EPHA2 (EPH receptor A2)
- PAG1 (phosphoprotein membrane anchor with glycosphingolipid microdomains 1)
- CSNK1G3 (casein kinase 1 gamma 3)
- CDCA3 (cell division cycle associated 3)
- EPB41L3 (erythrocyte membrane protein band 4.1 like 3)
- TXNRD2 (thioredoxin reductase 2)
- MPP2 (MAGUK p55 scaffold protein 2)
- CADM4 (cell adhesion molecule 4)
- SRC (SRC proto-oncogene, non-receptor tyrosine kinase)
- LAMP2 (lysosome associated membrane protein 2)
- GAP43 (growth associated protein 43)
- GNA13 (G protein subunit alpha 13)
- EFNA5 (ephrin A5)
- ARVCF (ARVCF delta catenin family member)
- NT5E (5'-nucleotidase ecto)
- YES1 (YES proto-oncogene 1, Src family tyrosine kinase)
- GNB4 (G protein subunit beta 4)
- HOXB9 (homeobox B9)
- CXADR (CXADR cell adhesion molecule)
- VIPR2 (vasoactive intestinal peptide receptor 2)
- RGS19 (regulator of G protein signaling 19)
- MPZL1 (myelin protein zero like 1)
- NCAM1 (neural cell adhesion molecule 1)
- FMN1 (formin 1)
- RAP2A (RAP2A, member of RAS oncogene family)
- PRKCA (protein kinase C alpha)
- PCDHA12 (protocadherin alpha 12)
- TNFSF8 (TNF superfamily member 8)
- HRAS (HRas proto-oncogene, GTPase)

Gene list: CYP2S1
